Structure: vpi1
Species: Caenorhabditis elegans
Database: Alliance of Genome Resources curated wild-type expression
Description: Pharyngo-intestinal valve
Identifier: WBbt:0004509
Parent terms: is a pharyngeal-intestinal valve cell

Genes expressed here (2):
- pax-1 (Paired box protein 1 homolog): (Nematoda Life Stage, in situ reporter) PMID:24039608
- pnc-1 (nicotinamidase): (Nematoda Life Stage, in situ reporter) PMID:24753121
